microRNA set: GO0002829 negative regulation of type 2 immune response
Species: Homo sapiens
Database: miEAA, miRWalk GO mature

microRNAs (15):
- hsa-miR-21-5p
- hsa-miR-124-3p
- hsa-miR-30a-5p
- hsa-miR-339-5p
- hsa-miR-155-5p
- hsa-miR-127-3p
- hsa-miR-9-5p
- hsa-miR-221-3p
- hsa-miR-30b-5p
- hsa-miR-1-3p
- hsa-miR-196a-5p
- hsa-miR-744-3p
- hsa-miR-15b-5p
- hsa-miR-378a-3p
- hsa-miR-335-5p
